Disease: Fanconi syndrome
Species: Caenorhabditis elegans
Database: Alliance of Genome Resources disease annotations
Description: A renal tubular transport disease of the proximal renal tubes characterized by glucosuria, phosphaturia, generalized aminoaciduria and HCO3 wasting.
Identifier: DOID:1062
Synonyms: adult Fanconi anemia; adult Fanconi syndrome; congenital Fanconi syndrome; De Toni-Debre-Fanconi Syndrome; deToni Fanconi syndrome; Fanconi-de-Toni syndrome
Parent terms: is a syndrome; is a renal tubular transport disease
Child terms with annotated genes: Fanconi renotubular syndrome 2 (1); Fanconi renotubular syndrome 3 (2); Fanconi renotubular syndrome 4 (4); Fanconi renotubular syndrome 5 (1)
Evidence codes: IEA electronic annotation

Associated genes (7):
- ctns-1 (Cystinosin homolog): implicated via orthology, IEA based on Ctns (Rno)
- lrp-1 (Low-density lipoprotein receptor-related protein): implicated via orthology, IEA based on Lrp2 (Mmu)
- nhr-35 (Nuclear hormone receptor family member nhr-35): implicated via orthology, IEA based on Hnf4 (Dme), Hnf4a (Mmu)
- nhr-49 (NR LBD domain-containing protein;Nuclear hormone receptor family member nhr-49): implicated via orthology, IEA based on Hnf4a (Mmu)
- nhr-64 (Nuclear hormone receptor family member nhr-64): implicated via orthology, IEA based on Hnf4 (Dme), Hnf4a (Mmu)
- nhr-69 (Nuclear hormone receptor family member nhr-69): implicated via orthology, IEA based on Hnf4 (Dme), Hnf4a (Mmu)
- ZK563.2 (Sodium-dependent phosphate transport protein 2B): implicated via orthology, IEA based on SLC34A1 (Hsa)

Further genes annotated to more specific terms (3):
- ech-8 (Enoyl-CoA Hydratase)
- ech-9 (Enoyl-CoA Hydratase)
- nuaf-6 (Phytoene synthase)
